Compound: PD228879
Species: Homo sapiens
Database: Probes & Drugs

Targets (5):
- NPC1 (NPC intracellular cholesterol transporter 1): biochemical pActivity 6.5
- RAB9A (RAB9A, member RAS oncogene family): biochemical pActivity 6.55
- RORC (RAR related orphan receptor C): biochemical pActivity 4.97
- PHKA2 (phosphorylase kinase regulatory subunit alpha 2): biochemical pActivity 4.9
- KDM4E (lysine demethylase 4E): biochemical pActivity 4.45
